Organism: Nakaseomyces glabratus CBS 138
Source: Candida Genome Database phenotype annotations

Genes whose perturbation gives this phenotype (1):
- ERG6 (sterol 24-C-methyltransferase): unspecified, haploid, classical genetics, YEPD, yeast extract-peptone-glycerol, RPMI-glucose, rice cre, pseudohyphal growth observed regardless of the culture medium used PMID:17158937

Phenotype: pseudohyphal growth: increased
Growth in a pattern that occurs in conditions of nitrogen limitation and abundant fermentable carbon source. Cells become elongated, switch to a unipolar budding pattern, remain physically attached to each other, and invade the growth substrate.
